Organism: Rattus norvegicus
Source: Alliance of Genome Resources disease annotations
Evidence codes: IEA electronic annotation

Associated genes (1):
- Tbc1d24 (TBC1 domain family, member 24): implicated via orthology, IEA based on TBC1D24 (Hsa), Tbc1d24 (Mmu)

Disease: autosomal dominant nonsyndromic deafness 65
An autosomal dominant nonsyndromic deafness that has material basis in mutation in the TBC1D24 gene on chromosome 16p13.
Identifier: DOID:0110586
Synonyms: AUTOSOMAL DOMINANT NONSYNDROMIC HEARING LOSS 65
Parent terms: is a autosomal dominant nonsyndromic deafness; is a Deafness
